RQC complex
Bos taurus, Gene Ontology annotations

A multiprotein complex that forms a stable complex with large ribosomal subunits (60S in eukaryotes and 50S in prokaryotes) containing stalled polypeptides and triggers their degradation (ribosomal quality control). In budding yeast, this complex includes Cdc48p, Rkr1p, Tae2p, Rqc1p, Npl4p and Ufd1p proteins.

Identifier: GO:1990112
Synonyms: ribosome quality control complex; ribosome-bound quality control complex
Parent terms: is a protein-containing complex
Aspect: cellular component
Evidence codes: IBA biological aspect of ancestor; IEA electronic annotation

Genes annotated directly (3):
- LTN1 (listerin E3 ubiquitin protein ligase 1): part of, IEA; IBA
- NEMF (nuclear export mediator factor): part of, IEA
- TCF25 (transcription factor 25): part of, IBA; IEA
